Organism: Mus musculus
Source: Alliance of Genome Resources curated wild-type expression
Aspect: anatomical structure

Genes expressed here (3):
- Plagl1 (pleiomorphic adenoma gene-like 1): (TS24, RNA in situ) PMID:11578877
- Fstl1 (follistatin-like 1): (TS24, RNA in situ) PMID:19595790
- Cntn2 (contactin 2): (TS23, RNA in situ) PMID:21267068

Further genes annotated to more specific terms (15):
Slc29a4, Fzd4, Ccdc39, Myo7a, Fras1, Mir449a, Atp1b1, Tead1, Ezr, Npnt, Vegfa, Bphl, Tctn2, Fam124b, Mir204

Structure: epithalamic recess
Identifier: EMAPA:18542
Parent terms: part of epithalamus
Child terms with annotated genes: 3rd ventricle choroid plexus (15)
